Organism: Homo sapiens
Source: Enrichr library ARCHS4 Tissues
Set type: genes most highly and specifically expressed in a cell line or tissue across uniformly processed public RNA-seq samples
Resource: http://amp.pharm.mssm.edu/archs4

Genes (2314):
A2M A4GALT A4GNT AADAC AADACL2 AADACP1 ABCA10 ABCA3 ABCA4 ABCA8 ABCC6P1 ABCC6P2 ABCG1 ABCG2 ABHD17C ABI3BP ABLIM3 ACADL ACCS ACE ACE2 ACKR1 ACKR3 ACKR4 ACKR5
ACOX2 ACP5 ACR ACSL5 ACSS3 ACTA2 ACTG2 ACVRL1 ADAM15 ADAM33 ADAM9 ADAMTS1 ADAMTS10 ADAMTS12 ADAMTS15 ADAMTS7 ADAMTS7P3 ADAMTS8 ADAMTS9 ADAMTSL1 ADAMTSL2 ADAMTSL4 ADARB1 ADCY4 ADCY6
ADCY8 ADGRA2 ADGRD1 ADGRE5 ADGRF5 ADGRF5P2 ADGRG6 ADGRL2 ADGRL4 ADH1A ADH1B ADH1C ADIRF ADPRH ADRA1B ADRA1D ADRB1 ADRB2 AEBP1 AFAP1L1 AFAP1L2 AFDN AGER AGR2 AGR3
AGRN AGRP AGTR1 AGTR2 AHCYL2 AHNAK AHNAK2 AHR AJUBA AK8 AKAP14 ALCAM ALDH1A1 ALDH1A2 ALDH1A3 ALDH3A1 ALDH3B1 ALDH3B2 ALKAL1 ALKAL2 ALOX15 ALOX15B ALOX15P2 ALOX5 ALOX5AP
ALPG ALPL ALS2CL AMIGO2 AMOTL1 AMOTL2 AMPD1 AMY1B ANG ANGPT1 ANGPTL1 ANGPTL2 ANGPTL5 ANGPTL7 ANKDD1B ANKFN1 ANKRD1 ANKRD20A17P ANKRD29 ANKRD65 ANKRD66 ANKS1A ANO1 ANO2 ANO9
ANOS1 ANTXR1 ANXA3 ANXA8 ANXA8L1 AOC3 AOX1 AP1M2 APLN APLNR APOBEC4 APOBR APOC1 APOC4-APOC2 APOD APOE APOL3 AQP1 AQP3 AQP4 AQP5 AQP7 ARAP1 ARAP3 ARC
AREG ARFGEF3 ARHGAP18 ARHGAP20 ARHGAP23 ARHGAP24 ARHGAP29 ARHGAP31 ARHGAP39 ARHGAP40 ARHGAP42 ARHGAP44 ARHGAP6 ARHGEF10L ARHGEF15 ARHGEF16 ARHGEF17 ARHGEF2 ARHGEF25 ARHGEF28 ARHGEF34P ARHGEF35 ARHGEF37 ARHGEF38 ARHGEF5
ARL14EPL ARL5AP3 ARMC3 ARSI ARSJ ARSLP1 ARVCF ASAP3 ASB9P1 ASPG ASPN ATF3 ATN1 ATOH8 ATP10A ATP11A ATP12A ATP13A4 ATP2C2 ATP5PBP5 ATP6V0A4 ATP6V0CP1 ATP6V0CP3 ATP6V1B1 ATP8B5P
AVPI1 AWAT2 AXIN2 AZGP1 B3GNT8 B3GNT9 B4GALNT3 BACE2 BAHCC1 BAIAP2 BAIAP2L1 BANK1 BATF2 BCAM BCAR1 BCHE BCL2A1 BCL2L2 BCL3 BCL6B BCL9L BCL9P1 BDKRB2 BDNF BFSP1
BGN BHLHA15 BHLHE41 BICDL2 BIRC7 BMP2 BMP3 BMP4 BMP5 BMP6 BMPER BMS1P3 BMX BOK BPIFA4P BPIFB1 BTC BTN2A2 BTN3A3 BTNL9 C11orf16 C1orf116 C1QA C1QB C1QC
C1QTNF1 C1QTNF3 C1QTNF5 C1QTNF7 C1R C1RL C1S C2 C2CD4B C3 C3AR1 C4A C4B C4BPA C4B_2 C5 C6 C7 C7orf57 C8B CA3 CA4 CAB39L CABLES1 CACHD1
CACNA1C CACNA1H CACNA2D2 CACNG4 CACNG6 CALCA CALCOCO1 CALCRL CALD1 CAMP CAMSAP3 CAPN13 CAPN2 CAPN3 CAPN8 CAPN9 CAPSL CARD10 CASKIN2 CASP12 CASQ2 CASS4 CASZ1 CATSPERD CAV1
CAV2 CAVIN1 CAVIN2 CAVIN3 CBLN4 CBX7 CCDC102B CCDC17 CCDC178 CCDC190 CCDC3 CCDC33 CCDC68 CCDC78 CCDC85A CCDC89 CCIN CCL11 CCL13 CCL14 CCL15-CCL14 CCL17 CCL18 CCL19 CCL2
CCL20 CCL21 CCL23 CCL8 CCM2L CCN1 CCN2 CCN4 CCN5 CCND1 CCNO CCR1 CCR2 CCR5 CCRL2 CD101 CD14 CD163 CD163L1 CD164L2 CD1A CD1B CD1C CD1E CD207
CD248 CD274 CD300C CD300LF CD302 CD36 CD4 CD55 CD5L CD68 CD80 CD83 CD86 CD9 CD93 CDC42BPB CDC42BPG CDC42EP1 CDC42EP5 CDC50B CDH1 CDH11 CDH23 CDH26 CDH5
CDHR3 CDK15 CDKL2 CDKN2B CDS1 CEACAM5 CEACAM6 CEBPA CEBPB CEBPD CELA2B CEP170B CES1 CFAP100 CFAP126 CFAP144 CFAP157 CFAP161 CFAP43 CFAP44 CFAP45 CFAP46 CFAP47 CFAP52 CFAP53
CFAP61 CFAP65 CFAP73 CFAP77 CFAP91 CFAP99 CFB CFD CFH CFI CFTR CGB7 CGN CGNL1 CH25H CHAD CHI3L2 CHIA CHIAP2 CHIT1 CHMP4BP1 CHRDL1 CHRDL2 CHRM1 CHST1
CHST15 CHSY3 CIB4 CIBAR2 CICP14 CILP CIMAP1B CIMAP1C CIMAP3 CIMIP2B CISH CLCA2 CLCF1 CLDN1 CLDN18 CLDN2 CLDN23 CLDN3 CLDN4 CLDN5 CLDN7 CLDN8 CLEC10A CLEC12A CLEC14A
CLEC19A CLEC1A CLEC3B CLEC4F CLEC4GP1 CLEC5A CLIC2 CLIC3 CLIC5 CLIC6 CLIP4 CLXN CMA1 CMAHP CMKLR1 CMTM4 CMTM8 CNGA4 CNKSR1 CNOT12 CNTN6 COBL COL10A1 COL12A1 COL13A1
COL14A1 COL15A1 COL16A1 COL18A1 COL1A1 COL1A2 COL21A1 COL3A1 COL4A1 COL4A2 COL4A3 COL4A4 COL4A5 COL5A1 COL5A2 COL6A1 COL6A2 COL6A3 COL6A5 COL6A6 COL8A2 COLEC10 COX4I2 COX5BP2 COXFA4L2
CP CPA3 CPAMD8 CPB2 CPED1 CPM CPXM2 CPZ CRACDL CRACR2B CRB3 CREB3L1 CRIM1 CRIP1 CRIP2 CRISP2 CROCC2 CRTAC1 CSF1 CSF1R CSF2RB CSF3 CSPG4 CSPG4P10 CSPG4P11
CSRNP1 CSRP1 CST2 CST5 CST6 CSTA CT45A10 CTAGE15 CTAGE4 CTAGE8 CTDSPL CTHRC1 CTSD CTSE CTSF CTSH CTSK CTSLP8 CTSO CTSZ CUEDC1 CWH43 CX3CL1 CX3CR1 CXCL1
CXCL10 CXCL11 CXCL12 CXCL13 CXCL16 CXCL17 CXCL2 CXCL3 CXCL5 CXCL8 CXCL9 CYB561 CYBB CYBRD1 CYGB CYP1B1 CYP26B1 CYP27A1 CYP2A6 CYP2A7 CYP2B7P CYP2C18 CYP2F1 CYP2G1P CYP39A1
CYP3A7 CYP4B1 CYP4F24P CYP4F25P CYP4F29P CYP4F35P CYP4X1 CYP4Z1 CYP4Z2P CYP7B1 CYS1 CYTH3 CYYR1 DAAM2 DAB2 DAB2IP DACT2 DCDC2 DCDC2B DCHS1 DCLRE1CP1 DCN DCSTAMP DDO DDR1
DDX60 DEFB124 DENND2B DENND3 DES DHCR24 DHH DHX58 DIO3 DIRAS3 DISP1 DKK2 DKK3 DLC1 DLL1 DLL4 DLX3 DLX4 DMBT1 DMRT2 DMRTA1 DNAAF3 DNAH1 DNAH10 DNAH12
DNAH5 DNAI1 DNAI2 DNAI3 DNALI1 DNASE2B DOCK4 DOCK6 DOCK9 DOK2 DOK4 DOK7 DPP4 DPT DPYSL3 DRAM1 DRC1 DRC10 DRC11 DRC4 DRD1 DTHD1 DTX4 DUOX1 DUOXA1
DUOXA2 DYNLRB2 DYNLT4 DYRK3 DYSF DZIP1L EBF4 ECEL1P2 ECM2 ECSCR EDIL3 EDN1 EDNRA EDNRB EFCC1 EFEMP1 EFEMP2 EFNA1 EFNB1 EFNB2 EFS EGFL6 EGFL7 EGFR EGR1
EGR2 EGR3 EHBP1L1 EHD2 EHF ELAPOR2 ELF3 ELF4 ELF5 ELFN2 ELMO3 ELN EMCN EMILIN1 EMP1 EMP2 ENG ENGASE ENKUR ENPEP ENPP2 ENPP4 ENPP7P11 ENTPD3 ENTREP1
EPAS1 EPB41L1 EPB41L4B EPB41L5 EPCAM EPDR1 EPHA2 EPHA3 EPHB3 EPHX1 EPHX3 EPOR EPPK1 EPS8 EPS8L1 EPS8L2 ERBB3 ERG ERICH2 ERICH3 ERICH4 ERP27 ERRFI1 ESAM ESM1
ESR1 ESRP1 ESRP2 ESYT3 ETS2 ETV1 ETV5 EVA1A EVA1C EVC EVPL EVPLL EXOC3L1 EYA2 EYA4 F10 F11 F13A1 F8 FABP4 FAM110C FAM13C FAM162B FAM167A FAM167B
FAM174A FAM184A FAM20A FAM216B FAM3D FAM81B FASN FAT4 FBLN1 FBLN2 FBLN5 FBN3 FBP1 FBXL7 FCGBP FCGR1A FCGR1BP FCGR1CP FCGR2A FCGR2B FCGR2C FCGR3A FCHO2 FCN3 FCRL6
FGA FGD5 FGF10 FGF14 FGF18 FGF7 FGFBP1 FGFR2 FGFR3 FGFR4 FGG FGL2 FGR FHAD1 FHDC1 FHIP1A FHL1 FHL5 FHOD1 FIBCD1 FIBIN FILIP1 FILIP1L FKBP10 FLNA
FLRT3 FLT4 FLVCR2 FMNL2 FMO2 FMO3 FMO6P FMOD FN1 FNDC1 FOLR1 FOLR2 FOSB FOSL2 FOXA1 FOXA2 FOXC1 FOXF1 FOXF2 FOXJ1 FOXL1 FOXN1 FOXQ1 FOXS1 FPR3
FRAS1 FREM2 FREM3 FRMPD2 FRMPD2B FRZB FSCN2 FSTL1 FSTL3 FXYD1 FXYD3 FYCO1 FZD1 FZD4 FZD6 FZD8 G0S2 GAA GABARAPL1 GABRE GADD45B GALNT12 GALNT18 GALNT3 GALNT5
GAS1 GAS2L1 GAS2L2 GAS6 GASK1A GASK1B GATA2 GATA5 GATA6 GBP1 GBP3 GCOM1 GDF10 GDF15 GEM GFRA3 GGT1 GGT2P GGT3P GGTA1P GGTLC1 GGTLC3 GGTLC5P GIMAP4 GIMAP5
GIMAP6 GIMAP8 GIPC2 GIPC3 GJA1 GJA4 GJA5 GJB3 GJC2 GJD3 GKN2 GLDN GLIS2 GLIS3 GLOD5 GLP2R GLT8D2 GNA14 GNG11 GNG12 GOLGA2P10 GOLGA2P7 GOLT1A GPA33 GPC3
GPC4 GPC5 GPD1 GPD1L GPER1 GPIHBP1 GPR146 GPR153 GPR17 GPR20 GPR34 GPR39 GPRC5A GPRC5C GPRC5D GPRIN2 GPX3 GRAMD2A GRAPL GRB7 GRHL2 GRK5 GRP GSAP GSTA1
GSTA3 GSTM5 GSTT2B GUCY1A1 GUCY1A2 HABP2 HAS1 HAS3 HBA1 HBA2 HBB HBEGF HCAR2 HCG4 HCG9P5 HCK HDC HECW2 HEG1 HEPH HEY1 HEYL HGF HHIP HIC1
HID1 HIGD1B HK3 HKDC1 HLA-DMA HLA-DMB HLA-DOA HLA-DOB HLA-DQB2 HLA-DRA HLF HLX HMCN1 HMGA1P5 HMGA1P8 HMGB3P10 HMGB3P7 HMGN2P15 HMOX1 HNF1B HNMT HOPX HOXA2 HOXA3 HOXA4
HOXA5 HOXB3 HOXB4 HOXB5 HOXB6 HOXD1 HPGD HPGDS HPN HPSE2 HRCT1 HS3ST2 HS3ST6 HSD11B1 HSD17B3 HSD17B6 HSD3BP5 HSF4 HSPA12B HSPA6 HSPA7 HSPB2 HSPB6 HSPB7 HSPB8
HSPG2 HTR3C HTRA1 HTRA3 HYAL1 HYAL2 HYI ICAM1 ICAM5 ID1 ID4 IDO1 IFI27 IFI30 IFI44 IFT140 IGFALS IGFBP3 IGFBP4 IGFBP5 IGFBP6 IGFBP7 IGFN1 IGHA1 IGHA2
IGHG1 IGHG2 IGHG3 IGHG4 IGHM IGHV1-18 IGHV1-2 IGHV1-24 IGHV1-46 IGHV1-69-2 IGHV2-26 IGHV2-5 IGHV2-70 IGHV3-11 IGHV3-15 IGHV3-20 IGHV3-21 IGHV3-23 IGHV3-30 IGHV3-33 IGHV3-43 IGHV3-48 IGHV3-49 IGHV3-53 IGHV3-66
IGHV3-7 IGHV3-73 IGHV3-74 IGHV4-39 IGHV4-59 IGHV5-51 IGHV6-1 IGIP IGKC IGKV1-12 IGKV1-16 IGKV1-33 IGKV1-5 IGKV1D-39 IGKV1OR2-108 IGKV2-28 IGKV2-30 IGKV3-11 IGKV3-15 IGKV3-20 IGKV4-1 IGKV6-21 IGLC1 IGLC2 IGLC3
IGLL5 IGLV1-40 IGLV1-44 IGLV1-47 IGLV1-51 IGLV2-11 IGLV2-14 IGLV2-18 IGLV2-23 IGLV2-8 IGLV3-1 IGLV3-10 IGLV3-19 IGLV3-21 IGLV3-25 IGLV3-27 IGLV3-9 IGLV4-69 IGLV5-45 IGLV6-57 IGLV7-43 IGLV7-46 IGLV8-61 IGSF10 IGSF3
IHH IKBKGP1 IL10RA IL13RA1 IL15RA IL17RE IL18R1 IL1A IL1R1 IL1RN IL20RA IL33 IL33R IL34 IL4R IL6 IL7 IL7R ILDR1 IMPA1P1 IMPG1 INHBA INHBB INMT INMT-MINDY4
INPPL1 IP6K3 IQSEC3 IQUB IRAG1 IRF6 IRF8 IRX1 IRX2 IRX3 IRX5 IRX6 ISLR ISM1 ITGA1 ITGA2 ITGA3 ITGA8 ITGA9 ITGAM ITGB4 ITGB6 ITGBL1 ITIH3 ITLN1
ITLN2 ITPKC ITPR3 ITPRIP ITPRIPL2 JAG1 JAG2 JCAD JCHAIN JPH1 JPH2 JUN JUNB JUP KANK2 KANK3 KANK4 KAZALD1 KCNA4 KCNC3 KCNJ8 KCNK3 KCNK5 KCNQ1 KCNS3
KCNT2 KCTD11 KCTD12 KCTD14 KDF1 KDR KERA KIAA0040 KIAA1217 KIF12 KIF26A KIFC3 KIRREL1 KIT KITLG KL KLF2 KLF4 KLF5 KLF9 KLHDC7A KLHL29 KLK11 KLK12 KLK13
KLRB1 KLRF1 KLRG2 KNDC1 KPNA7 KRT13 KRT16P1 KRT16P2 KRT16P3 KRT17 KRT18 KRT19 KRT27 KRT39 KRT4 KRT5 KRT7 KRT8 KRT80 KRT86 KRT87P KRT8P47 LAD1 LAMA2 LAMA3
LAMA4 LAMA5 LAMB1 LAMB2 LAMB3 LAMC1 LAMC2 LAMC3 LAMP3 LATS2 LBH LCA5 LCN10 LCN1P1 LCN2 LCN6 LCNL1 LDB2 LDLRAD1 LEFTY2 LEPR LGALS3 LGALS3BP LGALSL LGI3
LGI4 LGR5 LGR6 LHFPL6 LHX6 LHX9 LIF LIFR LILRB3 LIMCH1 LIMS2 LLGL2 LMCD1 LMNA LMNTD2 LMO3 LMO7 LMO7DN LMOD1 LMTK1 LOC102723475 LONRF3 LOX LOXHD1 LOXL4
LPAR1 LPCAT1 LPL LRATD2 LRCH2 LRCOL1 LRIG3 LRP1 LRP11 LRP2 LRP5 LRRC10B LRRC15 LRRC18 LRRC31 LRRC32 LRRC36 LRRC46 LRRC52 LRRC71 LRRK2 LRRN4 LSR LTBP1 LTBP2
LTBP4 LTF LTK LTO1P1 LUM LURAP1L LY86 LY96 LYNX1 LYVE1 LYZ MAB21L4 MAFB MAFK MAGI3 MAL2 MALL MAMDC2 MAOA MAOB MAP3K19 MAP3K6 MAPK11 MAPK15 MAPRE2
MARCHF10 MARCO MARVELD1 MAS1L MAS1LP1 MATN3 MBIP MBL1P MBL3P MBOAT1 MCAM MCEMP1 MCIDAS MDFI MDGA1 MECOM MEDAG MEGF6 MEIS3P1 MEOX2 MERTK MET METTL27 MFAP4 MFSD2A
MGAT3 MGLL MGP MICAL2 MICALL2 MICOS10-NBL1 MID2 MINK1 MISP MITF MLF2 MLPH MMP14 MMP15 MMP19 MMP2 MMP23B MMP24 MMP28 MMP7 MMRN1 MMRN2 MNDA MOB3C MOCS1
MORN5 MOXD1 MPEG1 MPP3 MPZL2 MRC1 MRC2 MRGPRF MROH5 MROH9 MRPL35P2 MS4A14 MS4A15 MS4A4A MS4A6A MS4A7 MS4A8 MSLN MSLNL MSMB MSR1 MST1L MST1R MT1A MT1JP
MT1M MTARC2 MTCYBP21 MTMR9LP MTND5P1 MTND5P19 MTSS2 MTUS1 MUC1 MUC15 MUC16 MUC4 MUC5AC MUC5B MUCL3 MUSK MVB12B MXRA5 MXRA8 MYBPHL MYCT1 MYH11 MYH14 MYL9 MYLK
MYO15B MYO1B MYO1C MYO1D MYO5B MYO5C MYO6 MYO7B MYOC MYOCD MYOF MYOZ1 MYRF MYZAP NAPSA NAPSB NAV2 NBEAL2 NBL1 NCAM2 NCAPGP2 NCEH1 NCF2 NCKAP5 NDNF
NDRG1 NDST1 NEBL NECAB3 NECTIN4 NEDD9 NEK11 NEK7 NES NEURL1B NFATC4 NFIX NHERF2 NHLRC4 NHSL3 NIBAN2 NID1 NINJ2 NKD1 NKD2 NKX2-1 NKX2-8 NLRC4 NME5 NNMT
NOD1 NOSTRIN NOTCH1 NOTCH3 NOTCH4 NOTUM NPNT NPR1 NPR2 NPR3 NPY4R NPY4R2 NR0B2 NR2F1 NR2F2 NR3C2 NR4A1 NR4A2 NR4A3 NRARP NRBP2 NRGN NRP1 NSUN7 NTF4
NTN1 NUP210P3 NXF2B NXF3 NXPH3 NYNRIN OBSCN ODAD1 ODAD2 ODAD4 ODAM OGN OLFML1 OLFML2B OLFML3 OLR1 OMD OR13A1 OR2A13P OR2A7 OR2A9P OR2I1 OR2S1P OR5AK4P OR5BA1P
OR5K2 OR6K3 OR7E36P OR7E47P OR8T1P ORM1 ORMDL3 OSBPL5 OSCAR OSCP1 OSMR OSR1 OTUD1 OTULINL OVCH1 OVCH2 OVOL2 P2RX2 P2RY1 P2RY12 P2RY13 P2RY2 P3H2 PABPC4L PACSIN3
PALD1 PALLD PALM2AKAP2 PALM3 PALMD PAMR1 PAPSS2 PARD3B PARM1 PARP10 PARP3 PAX9 PCDH1 PCDH12 PCDH17 PCDH20 PCDHA12 PCDHA3 PCDHAC1 PCDHAC2 PCDHB10 PCDHB12 PCDHB15 PCDHB3 PCDHB4
PCDHB5 PCDHB6 PCDHB7 PCDHB8 PCDHGA12 PCDHGA2 PCDHGA3 PCDHGA4 PCDHGB2 PCDHGB5 PCDHGB7 PCDHGC3 PCOLCE PCOLCE2 PCP4L1 PCSK9 PDCD1LG2 PDE1C PDE2A PDE4A PDE5A PDGFB PDGFRA PDGFRB PDK4
PDLIM1 PDLIM3 PDZD2 PDZK1IP1 PDZRN3 PEAR1 PEBP4 PENK PER1 PER3 PERP PFKFB3 PGAP3 PGC PGGHG PGM5 PGM5P4 PGR PHETA2 PHEX PHLDB2 PI15 PI16 PI4K2B PID1
PIEZO1 PIEZO2 PIGR PIP PIP5K1B PITPNM2 PITPNM3 PKD1P1 PKD2L1 PKDCC PKHD1L1 PKN3 PKP1 PKP3 PLA1A PLA2G12B PLA2G1B PLA2G2A PLA2G3 PLA2G4F PLA2G5 PLAC9 PLAT PLAU PLBD1
PLCB2 PLCH1 PLD2 PLEC PLEKHA4 PLEKHA7 PLEKHG1 PLEKHG7 PLEKHH2 PLEKHO2 PLEKHS1 PLK2 PLN PLPP3 PLS3 PLSCR4 PLVAP PLXNA1 PLXNA2 PLXNB1 PLXNB2 PLXND1 PMP22 PNPLA6 PNPLA7
PODN PODXL POM121L9P PON3 POSTN POU2AF3 PPARG PPARGC1A PPIC PPL PPP1R13B PPP1R14A PPP1R14C PPP1R1B PPP1R26 PPP1R3C PPP4R4 PRCD PRDM16 PRDM6 PRELP PRF1 PRG4 PRICKLE2 PRKCE
PRKCZ PRKG1 PRODH PROS1 PROSER2 PRPH PRR12 PRR15L PRR5L PRRG2 PRRX1 PRSS12 PRSS16 PRSS22 PRSS45P PRSS8 PRTG PRX PSORS1C2 PTGDS PTGER1 PTGER4 PTGFR PTGS2 PTH1R
PTP4A3 PTPN13 PTPN21 PTPRB PTPRF PTPRG PTPRM PTPRQ PTPRU PVR PXDC1 PZP QSOX1 RAB11FIP1 RAB11FIP5 RAB17 RAB20 RAB23 RAB25 RAB27B RAB40A RAD17P1 RAI2 RAMP2 RAMP3
RANBP3L RAP1GAP RAPGEF3 RAPGEF5 RAPH1 RARA RARB RARRES1 RARRES2 RASGRF1 RASIP1 RASL11A RASL12 RASSF10 RASSF7 RASSF9 RBBP8NL RBMS2 RBPMS RCAN2 REM1 RERG RERGL RETN RETSAT
RGCC RGL1 RGL3 RGN RGS1 RGS22 RGS5 RGS9BP RHBDF1 RHOB RHOBTB1 RHOBTB2 RHOD RHOJ RHOU RIBC1 RILP RIPK4 RIPOR1 RMDN2 RMDN3 RNASE1 RNASE4 RNF128 RNF133
RNF144B RNF148 RNF224 RNF39 ROBO4 ROPN1L ROR1 ROR2 RORC ROS1 RPL13AP17 RPL3P13 RPS6KA2 RRAD RRAS RS1 RSPH1 RSPH4A RSPO1 RSPO2 RSPO3 RSPO4 RTEL1-TNFRSF6B RTKN2 RTN4RL1
RXFP1 RXFP2 RXRG RYR2 S100A10 S100A11P1 S100A13 S100A16 S100A2 S100A3 S100A8 S100A9 S1PR1 SACK1E SACK1H SAMD9L SASH1 SAXO2 SBNO2 SCARA3 SCARA5 SCARF2 SCEL SCGB1A1 SCGB3A1
SCGB3A2 SCN4B SCN7A SCNN1A SCNN1B SCNN1G SCTR SDC1 SDC4 SDK1 SDR16C5 SEC16B SECTM1 SEL1L3 SELE SELENBP1 SELENOP SELP SEMA3B SEMA3C SEMA3E SEMA3F SEMA3G SEMA4A SEPTIN10
SERPINA1 SERPINA3 SERPINA9 SERPINB3 SERPIND1 SERPINF2 SERPING1 SERPINI2 SERTAD4 SERTM1 SERTM2 SFN SFRP2 SFRP4 SFRP5 SFTA2 SFTA3 SFTPA1 SFTPA2 SFTPB SFTPC SFTPD SGCA SGCD SGCG
SGK1 SGMS1 SGMS2 SH2D4A SH2D4B SH3BP4 SH3D19 SH3PXD2A SH3RF2 SH3RF3 SH3TC1 SHANK2 SHANK3 SHB SHC2 SHC3 SHISA3 SHROOM2 SHROOM3 SHROOM4 SIGLEC1 SIGLEC17P SIGLEC6 SIK1 SIRPA
SIX5 SKI SLAMF8 SLC12A4 SLC12A7 SLC15A2 SLC15A3 SLC16A11 SLC16A5 SLC18A2 SLC19A2 SLC1A1 SLC1A7 SLC22A10 SLC22A23 SLC22A3 SLC22A31 SLC24A3 SLC25A25 SLC25A27 SLC26A5 SLC26A9 SLC27A3 SLC28A3 SLC2A12
SLC34A2 SLC34A3 SLC39A8 SLC40A1 SLC41A1 SLC44A3 SLC44A4 SLC46A2 SLC49A3 SLC4A2 SLC51B SLC5A4 SLC5A7 SLC5A8 SLC5A9 SLC66A1LP SLC6A14 SLC6A3 SLC6A4 SLC6A9 SLC7A2 SLC9C1 SLC9C2 SLCO2A1 SLCO2B1
SLCO4C1 SLFN11 SLFNL1 SLIT2 SLIT3 SLITRK6 SLPI SMAD6 SMAD7 SMCO3 SMIM10L2A SMOC2 SMPDL3B SMTN SMTNL2 SNAI2 SNED1 SNTB1 SNTN SNX18P12 SNX18P13 SNX18P26 SNX25 SNX30 SNX33
SOCS3 SOD3 SORBS3 SORCS2 SOSTDC1 SOWAHB SOX17 SOX18 SOX7 SP5 SP6 SPA17P1 SPACA4 SPAG17 SPAG6 SPAG8 SPARCL1 SPATA18 SPATS1 SPDEF SPEF1 SPI1 SPINK13 SPINK5 SPINT1
SPMIP6 SPNS2 SPOCK2 SPON1 SPR SPRED1 SPRED2 SPRY1 SPRY4 SPSB1 SPTBN1 SPTBN5 SPTSSA SRC SRD5A2 SRMS SRPX SRPX2 SSC5D SSH3 SSPN SSTR1 ST14 ST6GALNAC1 ST6GALNAC2
ST6GALNAC5 STAB1 STAB2 STAC STARD13 STBD1 STEAP3 STEAP4 STIMATE-MUSTN1 STK32A STOML3 STS STX11 STX19 STXBP6 SUCNR1 SUSD2 SVEP1 SVIL SYDE1 SYNDIG1L SYNM SYNPO SYNPO2 SYT15
SYT8 SYTL3 TACR1 TACSTD2 TAGLN TAMALIN TANC1 TAOK2 TBC1D2 TBC1D2B TBC1D9 TBX2 TBX3 TBX4 TBX5 TC2N TCEA3 TCF21 TCIM TCIRG1 TCN2 TDO2 TDRD10 TDRP TEAD1
TEAD2 TEAD3 TEAD4 TEF TEK TEKT1 TEKT2 TEKT4 TENT5B TENT5C TFCP2L1 TFEC TFF3 TFPI2 TGFA TGFB2 TGFB3 TGFBI TGFBR2 TGFBR3 TGM1 TGM2 THAP12P5 THBD THBS1
THBS2 THBS3 THEMIS2 THSD1 THSD4 TIE1 TIMP2 TIMP3 TINAGL1 TJP1 TJP3 TLE2 TLE6 TLL1 TLR2 TLR4 TLR5 TLR8 TM4SF1 TM4SF18 TM6SF1 TMC5 TMED10P2 TMEM100 TMEM125
TMEM139 TMEM163 TMEM176B TMEM190 TMEM204 TMEM255A TMEM255B TMEM26 TMEM265 TMEM37 TMEM47 TMEM51 TMEM54 TMEM63B TMEM74B TMEM86A TMPRSS2 TMTC2 TNC TNFAIP2 TNFAIP3 TNFRSF14 TNFRSF19 TNFSF10 TNFSF12
TNFSF13 TNN TNNC1 TNS1 TNS2 TNS3 TNXA TNXB TOM1L2 TOX2 TP73 TPPP TPPP3 TPRG1 TPSAB1 TPSB2 TPSD1 TRABD2B TREM1 TREM2 TRIB1 TRIL TRIM29 TRIM47 TRIP10
TRPC3 TRPC6 TRPV2 TRPV4 TSLP TSNAXIP1 TSPAN1 TSPAN11 TSPAN12 TSPAN13 TSPAN15 TSPAN18 TSPAN4 TSPAN8 TSPAN9 TSPEAR TTC29 TUBA4B TUBBP5 TYMP TYROBP TYRP1 UACA UBA7 UBD
UBTD1 UBXN10 UGT1A6 UNC13B UNC5B UNC5C UNC93B1 UPK3B USP43 VASH1 VASN VAV2 VCAM1 VEGFA VEGFC VEGFD VEPH1 VGLL1 VIP VIPR1 VMO1 VSIG2 VSIG4 VSIG8 VSTM2L
VWA1 VWA2 VWA3A VWA3B VWA5A VWF VWFP1 WDFY4 WDR38 WDR49 WDR81 WFDC10B WFDC13 WFDC2 WFDC6 WFS1 WIF1 WLS WNT11 WNT2 WNT3A WNT7A WNT7B WNT9A WWC1
WWC2 WWC3 WWTR1 XAGE1A XAGE1B XAGE2 XCR1 XKRX YAP1 ZBBX ZBED2 ZBTB22 ZBTB4 ZBTB42 ZBTB45P1 ZBTB45P2 ZBTB47 ZBTB7B ZBTB7C ZC3H12A ZCCHC24 ZDHHC1 ZDHHC11 ZDHHC11B ZFP36
ZFYVE9 ZMYND10 ZMYND15 ZNF185 ZNF204P ZNF214 ZNF300P1 ZNF316 ZNF385B ZNF503 ZNF608 ZNF704 ZNF727 ZNF750

Gene set: LUNG (BULK TISSUE)
